Organism: Homo sapiens
Source: Harmonizome dataset DisGeNET Gene-Disease Associations
Set type: disease
Association: gene-disease associations curated from genetic association studies
Measurement: genetic association by data aggregation from genome-wide association and other genetic association studies

Genes (18):
SMARCA4 ARID1A ARID1B TERT NBN TBC1D24 BANF1 TRH RS1 POLG IL5 NME1 RAD50 CDKL5 TERF1 SMARCA1 MRE11 SMARCA2

Set: Nicolaides Baraitser Syndrome
Link: https://www.disgenet.org/browser/0/1/0/C1303073
